neurodevelopmental disorder with poor growth and behavioral abnormalities
Homo sapiens, Alliance of Genome Resources disease annotations

An autosomal recessive intellectual developmental disorder that is characterized by global developmental delay, moderately to severely impaired intellectual development, often with absent speech, and behavioral abnormalities, including hyperactivity, short attention span, and ADHD and that has material basis in homozygous or compound heterozygous mutation in the ATP9A gene on chromosome 20q13.

Identifier: DOID:0081444
Synonyms: NEDGBA
Parent terms: is a autosomal recessive intellectual developmental disorder; is a Growth Disorders
Evidence codes: IAGP association of genotype and phenotype; IEA electronic annotation

Associated genes (1):
- ATP9A (ATPase phospholipid transporting 9A): implicated via orthology, IEA based on Atp9a (Mmu) | implicated, IAGP
